# BL8293 (NOTCH2)

Organism: Homo sapiens
Source: Harmonizome dataset NURSA Protein Complexes
Set type: protein complex
Association: protein-protein complex associations by identification of protein in complex recovered using IP-MS
Measurement: protein complex by immuno-precipitation followed by mass spectrometry

Genes (22):
- ACTG2 (actin gamma 2, smooth muscle)
- ARHGEF18 (Rho/Rac guanine nucleotide exchange factor 18)
- ATF7IP (activating transcription factor 7 interacting protein)
- DBT (dihydrolipoamide branched chain transacylase E2)
- DCD (dermcidin)
- DLST (dihydrolipoamide S-succinyltransferase)
- FLNA (filamin A)
- GOLGA2 (golgin A2)
- HSPA1B (heat shock protein family A (Hsp70) member 1B)
- HSPA2 (heat shock protein family A (Hsp70) member 2)
- HSPA5 (heat shock protein family A (Hsp70) member 5)
- HSPA6 (heat shock protein family A (Hsp70) member 6)
- HSPA8 (heat shock protein family A (Hsp70) member 8)
- HSPB1 (heat shock protein family B (small) member 1)
- IPO8 (importin 8)
- LMNA (lamin A/C)
- MAD1L1 (mitotic arrest deficient 1 like 1)
- SYCP2L (synaptonemal complex protein 2 like)
- THEMIS (thymocyte selection associated)
- TUBA1C (tubulin alpha 1c)
- UBA52 (ubiquitin A-52 residue ribosomal protein fusion product 1)
- XRCC6 (X-ray repair cross complementing 6)
